# Ornithinemia

Organism: Homo sapiens
Source: Enrichr library Rare Diseases AutoRIF ARCHS4 Predictions
Set type: genes associated with a disease
Resource: https://amp.pharm.mssm.edu/geneshot/

Genes (200):
RPTOR, U2AF2, NACC1, TBC1D9B, INTS1, HDGF, MGAT4B, GPT, HCFC1, APOC4-APOC2, CLPTM1, MOGS, MBL2, MINK1, NOP9, MAT1A, NFE2L1, RRBP1, PROC, ABCB11, SLC22A7, C6, PRRC2A, BAG6, ACSM5,
CENPB, ITIH1, PAH, CYP2C9, PLCB3, ADIPOR2, NOMO1, PLXNB2, ILRUN, KHSRP, INCENP, EIF3B, ANG, GCN1, NUCB1, AGPAT3, PCYT2, SCRIB, SLC22A1, TJP2, HPD, HPR, FGA, F11, CFB,
SLC4A2, SEC61A1, POR, P4HB, ORM1, KNG1, HDLBP, F7, ABCB4, HP, PCK2, PSMD3, DVL1, INPPL1, SLC39A7, MLEC, ALB, ATXN2L, TPCN1, NR1I2, GRINA, ABCG8, SRCAP, UGT1A4, C8B,
PTPA, SLC38A3, HUWE1, SEC16B, ARHGEF11, TRIP10, GLUD1, DNM2, GJB1, AGXT, HPN, ERF, BLTP2, HSD17B6, KIF1C, PLEKHM2, PLG, ITIH4, SMG5, APH1A, SLC39A14, ANGPTL3, C4B, SLC2A2, PC,
TRIM28, ESRRA, DAG1, HGD, GANAB, AKR1C4, GRAMD4, LRP5, MTND4P20, ACIN1, CDC42BPB, DPYS, CYP2E1, ACADVL, FGL1, F2, CYP4A11, C4BPA, F9, TMEM63B, ATP2A2, AFM, AKT1, MAOB, RUSF1,
CCAR2, ANAPC2, ARG1, PRPF8, SLCO1B1, C3P1, LONP1, SCAF1, DLST, GTF3C1, UBR4, TDO2, CFHR5, SLC25A47, ABCD1, LDHD, SLC12A7, OGDH, ATRN, SEC16A, FTCD, AP3D1, C3, TAOK2, PTBP1,
EPHX1, NCOR2, CLCN7, CPB2, CTNND1, LRRC59, ALDH4A1, HAO1, ATP1A1, MFN2, NEURL4, CYP4F2, CERS2, POM121, FGB, HTT, UPF1, DOT1L, EIF4G1, SELENOP, HIRA, UGT2B7, KDM5C, PRKCSH, BSG,
MYO18A, ORM2, ZC3H7B, MAPKAPK2, C8A, CYP2C8, DVL3, SUPT6H, ZDHHC5, INF2, C4A, PHRF1, NR1H4, HNRNPUL1, SRRM2, CARM1, RP5-966M1.6, MST1, MTARC2, APOA5, ANKRD52, NPLOC4, CLUH, SDF4, HPX
